Relations of Homo sapiens SLC25A24 in curated interaction databases, through Pathway Commons

SLC25A24 interacts with ACVRL1 (IntAct/BioGRID) [PMID 28514442]; AGK (BioGRID) [PMID 28712724]; AGR2 (BioGRID) [PMID 30575818]; AIFM1 (BioGRID) [PMID 34079125]; ANAPC4 (IntAct) [PMID 23288039]; APLNR (IntAct/BioGRID) [PMID 28514442, 33961781]; APOE (BioGRID) [PMID 31536960]; APOO (BioGRID) [PMID 32877691]; APP (BioGRID) [PMID 31536960]; AQP3 (BioGRID) [PMID 33961781]; ARHGAP36 (BioGRID) [PMID 32203420]; ATP2A1 (BioGRID) [PMID 33961781]; ATP5F1A (BioGRID) [PMID 31536960]; ATP5F1B (BioGRID) [PMID 31536960]; ATP5PD (BioGRID) [PMID 31536960]; ATP5PO (BioGRID) [PMID 31536960]; ATP6V1E1 (BioGRID) [PMID 31536960]; BCAP31 (BioGRID) [PMID 31536960]; BIRC3 (BioGRID) [PMID 30948266]; BSCL2 (BioGRID) [PMID 33961781]; BSG (IntAct/BioGRID) [PMID 26186194, 28514442]; BUB1B (IntAct) [PMID 23288039]; C1QBP (BioGRID) [PMID 31536960]; CANX (BioGRID) [PMID 31536960]; CD55 (BioGRID) [PMID 22939629].
SLC25A24 interacts with CD80 (BioGRID) [PMID 33961781]; CFTR (IntAct/BioGRID) [PMID 26618866, 36012204]; CHMP4B (IntAct/BioGRID) [PMID 26496610]; CHST10 (IntAct/BioGRID) [PMID 30021884]; CKAP4 (IntAct/BioGRID) [PMID 30021884]; CMKLR1 (BioGRID) [PMID 33961781]; CMTM8 (BioGRID) [PMID 33961781]; COA3 (BioGRID) [PMID 31536960]; COQ9 (BioGRID) [PMID 27499296]; COX15 (IntAct) [PMID 23260140]; COX6C (BioGRID) [PMID 31536960]; COX7C (BioGRID) [PMID 31536960]; CYB5A (BioGRID) [PMID 31536960]; DPP4 (BioGRID) [PMID 34709727]; E2F4 (BioGRID) [PMID 35253629]; EGLN3 (BioGRID) [PMID 26972000]; EMC1 (BioGRID) [PMID 27342126]; EMC2 (BioGRID) [PMID 27342126, 31536960]; ESR1 (IntAct/BioGRID) [PMID 31527615]; ESR2 (BioGRID) [PMID 29509190]; FAF2 (BioGRID) [PMID 22939629]; FBP1 (BioGRID) [PMID 32041737]; FBXO6 (BioGRID) [PMID 22268729]; FLOT1 (BioGRID) [PMID 22939629]; GLMP (IntAct/BioGRID) [PMID 28514442, 33961781].
SLC25A24 interacts with GYG2 (IntAct/BioGRID) [PMID 28514442, 33961781]; HADHB (BioGRID) [PMID 31536960]; HMGB1 (IntAct/BioGRID) [PMID 32203420]; HNRNPM (BioGRID) [PMID 22939629]; HSPA5 (BioGRID) [PMID 31536960]; IMMP1L (IntAct/BioGRID) [PMID 31617661]; INS (BioGRID) [PMID 32457219]; KCNE1 (BioGRID) [PMID 33961781]; LACTB (BioGRID) [PMID 31536960]; LGALS9 (BioGRID) [PMID 31995728]; LPAR6 (IntAct/BioGRID) [PMID 26186194, 28514442]; LRRC59 (BioGRID) [PMID 31536960]; MAGEA8 (BioGRID) [PMID 33961781]; MAGEA9 (BioGRID) [PMID 33961781]; MAGEA9B (BioGRID) [PMID 33961781]; MFSD4A (IntAct/BioGRID) [PMID 28514442, 33961781]; MGARP (BioGRID) [PMID 33961781]; MGST1 (BioGRID) [PMID 31536960]; MMGT1 (BioGRID) [PMID 27342126]; MPV17 (BioGRID) [PMID 22939629]; MRPL14 (IntAct) [PMID 23260140]; NDUFA4 (BioGRID) [PMID 27499296]; NDUFA5 (BioGRID) [PMID 31536960]; NDUFA7 (BioGRID) [PMID 31536960]; NDUFA8 (BioGRID) [PMID 31536960].
SLC25A24 interacts with NDUFB10 (BioGRID) [PMID 31536960]; NDUFS6 (BioGRID) [PMID 31536960]; NIPSNAP1 (BioGRID) [PMID 31536960]; NIPSNAP2 (BioGRID) [PMID 31536960]; OCIAD1 (BioGRID) [PMID 31536960]; OMA1 (IntAct/BioGRID) [PMID 31617661]; OPRL1 (BioGRID) [PMID 33961781]; P4HA1 (BioGRID) [PMID 31536960]; P4HB (BioGRID) [PMID 31536960]; PARL (IntAct/BioGRID) [PMID 31617661]; PDE2A (BioGRID) [PMID 33087821]; PDHA1 (BioGRID) [PMID 31536960]; PDHB (BioGRID) [PMID 31536960]; PHB1 (BioGRID) [PMID 31536960]; PHB2 (BioGRID) [PMID 31536960]; PLEKHA4 (BioGRID) [PMID 31091453]; PPA2 (BioGRID) [PMID 31536960]; PRKN (BioGRID) [PMID 24244333, 35509820]; RCN2 (BioGRID) [PMID 31536960]; RIGI (BioGRID) [PMID 32513696]; RNF11 (BioGRID) [PMID 31985874]; RPN2 (BioGRID) [PMID 36168628]; SCN2B (BioGRID) [PMID 26186194]; SFXN1 (IntAct/BioGRID) [PMID 23260140, 34079125]; SFXN4 (IntAct) [PMID 23260140].
SLC25A24 interacts with SLC15A1 (IntAct/BioGRID) [PMID 28514442, 33961781]; SLC18A2 (BioGRID) [PMID 33961781]; SLC1A5 (IntAct/BioGRID) [PMID 28514442, 33961781]; SLC22A2 (BioGRID) [PMID 33961781]; SLC22A4 (BioGRID) [PMID 33961781]; SLC22A6 (IntAct/BioGRID) [PMID 28514442, 33961781]; SLC25A11 (IntAct) [PMID 23260140]; SLC25A12 (BioGRID) [PMID 32877691]; SLC25A19 (IntAct) [PMID 23260140]; SLC25A3 (IntAct) [PMID 23260140]; SLC25A4 (BioGRID) [PMID 26344197]; SLC25A5 (BioGRID) [PMID 26344197]; SLC25A6 (BioGRID) [PMID 26344197]; SLC2A12 (IntAct/BioGRID) [PMID 28514442, 33961781]; SLC39A9 (IntAct/BioGRID) [PMID 28514442, 33961781]; SNAI1 (BioGRID) [PMID 29331416]; SPRTN (BioGRID) [PMID 33567341]; STOM (BioGRID) [PMID 31536960]; TBXA2R (BioGRID) [PMID 33961781]; TIMM50 (IntAct) [PMID 23260140]; TIPARP (BioGRID) [PMID 35439318]; TMEM108 (IntAct/BioGRID) [PMID 28514442, 33961781]; TMEM171 (IntAct/BioGRID) [PMID 26186194, 28514442, 33961781]; TMEM65 (IntAct) [PMID 23260140]; TMPRSS2 (BioGRID) [PMID 34709727].
SLC25A24 interacts with TOMM22 (IntAct/BioGRID) [PMID 28514442, 33961781]; TOMM40 (BioGRID) [PMID 33961781]; TUFM (BioGRID) [PMID 31536960]; UQCRB (BioGRID) [PMID 31536960]; UQCRC2 (BioGRID) [PMID 31536960]; VAPB (BioGRID) [PMID 31536960]; VCP (BioGRID) [PMID 31536960]; VIRMA (BioGRID) [PMID 29507755].